Interferon-beta (IFNB1)
Therapeutic Target Database, successful target

Gene: IFNB1
Synonyms: Interferon beta; IFNbeta; IFNB; IFN-beta; IFB; Fibroblast interferon
Class: Cytokine: interferon
Function: Has antiviral, antibacterial and anticancer activities.

Drugs by highest clinical status
Approved: PEGylated IFN beta 1-a (modulator); PLEGRIDY (modulator); Interferon beta-1a (modulator)
Phase 3: FP-1201 (modulator); NU-100 (modulator); Biferonex (modulator)
Phase 2: AZ-01, PEGylated interferon-beta (modulator); PF-06823859 (blocker); Interferon beta 1a (modulator)
Phase 1: ARX-424 (modulator); Gene therapy, IFN-b (modulator)
Preclinical: TV-1390 (modulator)
Terminated: Maxy-10 (modulator)
